# DAAM1

Organism: Homo sapiens
Source: miEAA, NPInter mature

microRNAs (7):
- hsa-miR-454-3p
- hsa-miR-301a-3p
- hsa-miR-130b-3p
- hsa-miR-3666
- hsa-miR-130a-3p
- hsa-miR-301b-3p
- hsa-miR-4295
